Disease: NEURODEVELOPMENTAL DISORDER PLUS OPTIC ATROPHY
Species: Rattus norvegicus
Database: Rat Genome Database disease ontology annotations
Description: This disease is an autosomal recessive disorder characterized by impaired intellectual development and childhood-onset optic atrophy or ataxia.
Identifier: DOID:9009104
Synonyms: NEDOA
Parent terms: is a optic atrophy; is a Neurodevelopmental Disorders
Evidence codes: ISO sequence orthology

Genes annotated directly (1):
- Snf8 (SNF8 subunit of ESCRT-II): ISO from ClinVar; ISO from OMIM
